mRNA 3'-end processing
Candidozyma auris, Gene Ontology annotations

Any process involved in forming the mature 3' end of an mRNA molecule.

Identifier: GO:0031124
Synonyms: mRNA 3' end processing
Parent terms: is a mRNA processing; is a RNA 3'-end processing
Child terms with annotated genes: co-transcriptional mRNA 3'-end processing, cleavage and polyadenylation pathway (4)
Aspect: biological process
Evidence codes: IEA electronic annotation

Genes annotated directly (3):
- B9J08_004621: acts upstream of or within, IEA
- B9J08_001188: acts upstream of or within, IEA
- B9J08_005301: acts upstream of or within, IEA

Further genes annotated to more specific terms (1):
- B9J08_000025
